Compound: hydroxylamine
Species: Homo sapiens
Database: DSigDB
Evidence: text mining of abstracts

Genes named with it (25):
- ACHE (acetylcholinesterase (Yt blood group)): PMID 20459047, 21605992, 23944056, 24657571, 23904256, 23433211
- ATP1B1 (ATPase Na+/K+ transporting subunit beta 1): PMID 22229766, 24062734, 19883725, 19883725, 20959448
- ATP8A2 (ATPase phospholipid transporting 8A2): PMID 20450872, 22329552, 23872912, 20959448, 24362024, 19803741
- CASP3 (caspase 3): PMID 20204369, 23082100, 23872912, 20156552, 24607876, 23940596
- CYCS (cytochrome c, somatic): PMID 24062734, 21682764, 20418384, 21672122, 21658022, 20463052
- CYGB (cytoglobin): PMID 22856659, 22734839, 22080728, 23404373, 23480813
- CYREN (cell cycle regulator of NHEJ): PMID 21320790, 21541435, 20860000, 21500268, 22296801, 23643988
- DBF4B (DBF4B-CDC7 kinase regulatory subunit): PMID 22816446, 20221587, 21447608, 21447608, 19997042, 19997042
- DECR1 (2,4-dienoyl-CoA reductase 1): PMID 19939499, 22417220, 21781965, 23480813, 22214984, 23981515
- EREG (epiregulin): PMID 21373661, 23106205, 22286666, 23984941, 22589050, 21892486
- HAO1 (hydroxyacid oxidase 1): PMID 24862953, 23277575, 22319517, 24302732, 23952581
- HBB (hemoglobin subunit beta): PMID 20643098, 21955160, 23801241, 20502824, 22080728, 22080728
- HPD (4-hydroxyphenylpyruvate dioxygenase): PMID 20353102, 19924386, 20640425, 20573563, 21735257
- INS (insulin): PMID 23819749, 20883703, 20883703, 21471208, 22743983, 22328114
- KRIT1 (KRIT1 ankyrin repeat containing): PMID 21947919, 24718677, 23906368, 23796515, 21388953
- LYZ (lysozyme): PMID 21271275, 22974763, 22568692, 21947919, 23510121, 20361789
- MPO (myeloperoxidase): PMID 21749327, 20643098, 23896000, 22578402, 22982597, 23201556
- NDUFA5 (NADH:ubiquinone oxidoreductase subunit A5): PMID 24706760, 22816446, 21781965, 23847604, 20072911, 22686514
- RHO (rhodopsin): PMID 20652691, 22104601, 22329552, 22549882, 20886156, 22369627
- RHOD (ras homolog family member D): PMID 22266510, 20695526, 22104601, 22549882, 21332875, 20886156
- ROS1 (ROS proto-oncogene 1, receptor tyrosine kinase): PMID 23160310, 21333407, 24024751, 21530182, 20446898, 22088309
- SLC7A1 (solute carrier family 7 member 1): PMID 21984026, 21855995, 25045672, 23486089, 20502824, 21672122
- SNRPB (small nuclear ribonucleoprotein polypeptides B and B1): PMID 23085418, 21090299, 24617075, 23473425, 24991552
- SOD1 (superoxide dismutase 1): PMID 23314001, 20352474, 23978556, 23405225, 24140438, 22247599
- TP53 (tumor protein p53): PMID 24293651, 24293651, 22021675, 24934571, 24934571
